# NONHSAG033192

Organism: Homo sapiens
Source: miEAA, NPInter mature

microRNAs (2):
hsa-miR-217-5p, hsa-miR-25-3p
